Organism: Homo sapiens
Source: ChEA3, Enrichr query co-occurrence library
Content: the 300 genes that most often appear with the factor in gene lists submitted for enrichment analysis

Co-occurring genes (299):
ITM2C, BHLHE40, HOOK2, DDIT4, PXDN, EGR1, CDKN1A, FOS, BTG2, NCOA3, HHAT, DDR2, C1D, TGFBI, HOOK1, MLF2, LGALS1, SGK1, DPYSL2, CTDSP2, PKN1, MAFB, HMOX1, AURKB, MKNK2,
ADM, SMIM29, TXNIP, GDF15, TTYH3, DUSP12, MRTFA, HSPB1, NDRG1, PRKCSH, AHNAK, S100A10, PTP4A3, DHRS3, CSTB, SULF2, PDPK1, GSN, SLC22A5, TIMP2, JUNB, JUP, BCL6, S100A4, PKM,
KLF4, ZFP36L1, ID3, H1-0, TRAF3, GNPDA1, SLC7A5, ZFP36, PLXNB2, TP53INP1, FANCA, CCND1, ICAM1, DUSP6, CKB, CLU, RHOB, TNS3, TNFAIP2, TNS1, MELTF, PRNP, CST3, NINJ1, JUN,
GRN, RGS2, LRIG1, LFNG, CITED2, CELSR1, KLF6, THBS1, GLUL, CXXC1, CTSB, ATF3, COL1A1, TINAGL1, LGALS3, S100A6, IER3, CAPG, RHOC, CD68, ABCA1, NFIC, VEGFA, ID1, SLC38A1,
SLC16A3, PLPPR3, CYP1B1, VSIR, KCTD12, ZFP36L2, CSF1R, COTL1, NIBAN2, CXCL10, CD44, CEBPB, CEBPD, CRISPLD2, CFD, CTSS, CTSD, ID2, PLEC, ADGRG1, SERPINE1, CXXC5, LAPTM5, SDC4, CD9,
BCL3, GBP2, TIMP3, VCAN, TNFRSF1B, FTH1, ANXA1, RALGDS, SREBF1, ZYX, S100A8, DNPEP, PFKFB3, CD82, S100A9, FSCN1, C3, EMP3, PRDM1, TIMP1, LYZ, IGFBP4, ALDH2, PGF, ANGPTL4,
MTCH1, GLIPR2, POLR1G, GPX3, SPARC, SOCS3, GASK1B, CTSH, NCOR2, ZNF467, LGALS3BP, VIM, CA2, CD36, SLC2A3, TOB1, RAB31, CD14, MFGE8, ANXA2, NOTCH3, CXCR4, PHLDA3, DLEC1, EPAS1,
ABCB1, CPA4, ALDOA, SH3BGRL3, ITGB2, LY6E, ISG20, EPHA2, EPHX1, APOE, PCDHB16, IGFBP6, CRABP2, NUPR1, NEURL1, CD74, PLAUR, FGFR1, GNAI2, UCP2, TP53INP2, NCF2, FCGRT, PLAU, GATD3,
IFI6, BMF, PTGS1, SIRPA, PHLDA1, NFKBIA, MYO1F, IFIT3, EGR2, PTPRE, PLXND1, CCL2, RARA, FOSB, FTL, FN1, NAPSA, CEBPA, SLC27A1, DUSP5, CSRP1, NFIX, IFIT2, SERPINB8, IFITM3,
LGMN, CCND2, HTRA1, ZFHX3, TSC22D3, ITGA5, SERPINA1, TMT1A, JUND, NOTCH1, CSF1, MYADM, TUBB2A, SMAD3, ACTA2, OAS1, GADD45B, SERPINE2, PLPP3, YPEL3, NRP1, BASP1, GRINA, CA12, NR4A1,
GPNMB, ANPEP, LRP10, LMNA, DHX8, ATP2B4, RGS16, TENT5C, MGLL, SLC2A1, FOSL2, NEAT1, PLTP, KDM6B, RIN2, MARCKSL1, SLC7A8, GABARAPL1, ORAI3, LSP1, MYRF, TGFB1, ZBTB7B, RXRA, SPI1,
BTG1, NDRG2, MTSS1, ZMAT3, ENO2, SQSTM1, IGFBP3, BLVRB, FYN, ADAMTSL4, SLC43A2, PTAFR, PTPRF, MXI1, VASP, CAPN2, SEMA3F, SESN3, PALM, PGAP3, EMP1, GAA, LONP1, PDK4

Transcription factor: ZNF385A (zinc finger protein 385A)
